Organism: Mus musculus
Source: CellMarker 2.0
Tissue: Lung
Condition: normal

Marker genes (5):
- CD8 : experiment (PMID 32619293)
- B‐: experiment (PMID 32619293)
- Foxp3 (forkhead box P3): experiment (PMID 33536445)
- IFN‐γ‐: experiment (PMID 32619293)
- Cd4 (CD4 antigen): experiment (PMID 32619293, 33536445, 35302861)

Cell type: CD4+ T cell, Lung
Cell Ontology: CL:0000624
Papers: Generation of multiepitope cancer vaccines based on large combinatorial libraries of survivin‐derived mutant epitopes. Immunology 2020 (PMID 32619293) | CD39 + PD-1 + CD8 + T cells mediate metastatic dormancy in breast cancer. Nature communications 2021 (PMID 33536445) | Allergic airway recall responses require IL-9 from resident memory CD4 + T cells. Science immunology 2022 (PMID 35302861)
